ZNF440 (zinc finger protein 440)
Homo sapiens, ChEA3 tissue library, lung

Content: genes co-expressed with the factor in samples of this tissue

Co-expressed genes (300):
FAM227A, SPEF2, ZNF273, RIC3, DNAH7, CHST6, NWD1, DNAH2, EFHC1, TOGARAM2, BCAS3, ADGB, HYDIN, RGR, LRRC43, DNAH6, KIAA2012, CFAP221, NEK5, ZNF665, PLIN5, ZNF793, KRABD5, TMEM232, DCDC1,
CEP126, DNAH9, GLRA3, FRMPD2, DRC3, KLHL32, DNAH3, DRC8, DNAAF1, TMEM67, DNAH10, DELEC1, CCDC40, DNAH12, CFAP70, ZNF431, FHAD1, SLC35A3, SRGAP3, DMD, NEK10, ZNF844, CCDC30, GTF2IRD2B, STMND1,
DLEC1, CHST9, ZNF774, CAPS2, FYB2, RP11-646I6.3, CFAP91, CATIP, SPAG17, EFCAB6, CFAP65, GOLGA2P5, COL28A1, FAM216B, CFAP43, STK33, VWC2, ZNF713, BCO2, ERICH3, LRTOMT, SGK3, RP1, TCTN2, AK9,
ZNF347, RP11-44F14.1, SPATA6L, CDHR3, RPS6KA5, CAPS, C2orf81, TMEM231, MAP3K19, ECT2L, RABL2A, MRPS5, ODF2L, RP5-1000K24.2, CFAP69, ODAD2, ZBBX, CFAP44, CFAP107, INTU, ACOT11, PIWIL2, HELB, ZNF562, IFT172,
TCTN1, SERPINI2, VWA3B, CFAP47, HTN3, MDH1B, VWA3A, FAM221A, DRC9, SLC4A1AP, ZNF506, CCDC171, FOXL2NB, CYP27C1, RSPH10B, FAM47E, GSTM2, LRRIQ1, MPV17L, TTLL9, ACSL6, CFAP92, TTC21A, SV2C, CIBAR1P2,
RABL2B, SPACA9, PLEKHS1, CCDC180, BCRP2, TTC34, TSPAN19, ZNF283, RFX3, CROCC, KIF6, NDST4, CFAP61, ZNF37BP, WDR49, CFAP46, ZNF91, MARCHF10, FAM153B, HSPE1P27, SAXO2, DNAI1, AGO3, CATSPERG, EFCAB12,
KCNB1, ALPK1, BNIP3P1, PSG6, ZC3H6, MAGEB3, CYB5R5, GIPR, GAS2L2, AK7, GOLGA8N, PPP5D1P, DNAH1, RNF222, C8orf34, ZNF493, AKAP6, ZNF788P, CFAP52, SEMA5A, PCSK7, TEX9, ZNF264, EPPIN, SLC4A1APP1,
ZNF83, C11orf16, ANKRD23, FBXO15, VNN3P, CLN5, CLBA1, RPAP2, CCDC146, RP11-9J18.1, CFAP263, DNAH5, ZNF445, CDC20B, SLC35E3, NPHP3, RGMA, RP5-1198O20.5, LRRC57, MTCO1P25, CCDC17, NOS1, EIF4E, DPY19L2P2, CCDC125,
RPL7AP10, ACBD7, CFAP73, KATNAL2, PLEKHG7, ZYG11B, ASPA, SLC1A6, WDR93, TMED5, DNAI4, RP11-467J12.4, ZBTB8B, RAB36, IAPP, CFAP157, CROCC2, YWHAQP5, C2orf92, CFAP57, SLC26A8, GK5, TMC2, ESYT3, TIPE1,
CFAP54, SPATA18, CCDC187, SPTLC3, ERVMER34-1, UBXN10, ERVW-1, HEMK1, SCART1, CDIN1, CD160, CIBAR2, PLA2G2C, PEAK1, CTD-2554C21.2, RP11-382D8.5, CDHR4, LRRC74B, PZP, CSMD1, MYLK3, TEKT1, MS4A8, ZNF519, CHP2,
THUMPD1, TMEM212, ABCA13, CECR7, TEKT2, CNKSR3, ZNF426, BBS5, GOLGA8R, SZT2, ZNF471, DNAI2, ZNF429, NEGR1, CCDC122, TTC7B, PLEKHA5, ZSCAN30, ACSM2A, CEP43, ZC3H11D, LRRC71, ABCC9, REV3L, ZNF667,
TTLL3, C6orf118, TBC1D32, CUBN, CCDC39, PDE12, SSX7, DNAH11, CFAP300, CYB5R2, TCF23, TXNRD2, HNRNPA1P3, MTRFR, FRRS1L, SPAG8, GSDMB, FAM228B, ABRAXAS1, DYNAP, EPB41L4A, USP33, XKR4, GRAMD4P3, C4BPB
